Compounds and their targets, DrugCentral
Organism: Coffea arabica

migalastat: Alpha-galactosidase (Q42656; pIC50 8.52; enzyme)
